# Esophageal stricture

Organism: Homo sapiens
Source: Human Phenotype Ontology gene annotations

A pathological narrowing of the esophagus that is caused by the development of a ring of scar tissue that constricts the esophageal lumen.

Genes with this phenotype in their diseases (19):
- COL7A1 (collagen type VII alpha 1 chain): Recessive dystrophic epidermolysis bullosa inversa (ORPHA:79409, occasional); recessive dystrophic epidermolysis bullosa (OMIM:226600); Autosomal recessive generalized dystrophic epidermolysis bullosa, intermediate form (ORPHA:89842, frequent); 1 more
- DCLRE1B (DNA cross-link repair 1B): dyskeratosis congenita, autosomal recessive 8 (OMIM:620133, 2/3)
- DKC1 (dyskerin pseudouridine synthase 1): dyskeratosis congenita, X-linked (OMIM:305000)
- FERMT1 (FERM domain containing kindlin 1): Kindler epidermolysis bullosa (ORPHA:2908, frequent)
- GRHL2 (grainyhead like transcription factor 2): nail and teeth abnormalities-marginal palmoplantar keratoderma-oral hyperpigmentation syndrome (OMIM:616029, 2/6)
- HLA-B (major histocompatibility complex, class I, B): Stevens-Johnson syndrome (ORPHA:36426, occasional)
- IKZF1 (IKAROS family zinc finger 1): Stevens-Johnson syndrome (ORPHA:36426, occasional)
- LAMA3 (laminin subunit alpha 3): Severe generalized junctional epidermolysis bullosa (ORPHA:79404, occasional)
- LAMB3 (laminin subunit beta 3): Severe generalized junctional epidermolysis bullosa (ORPHA:79404, occasional)
- LAMC2 (laminin subunit gamma 2): Severe generalized junctional epidermolysis bullosa (ORPHA:79404, occasional)
- MALT1 (MALT1 paracaspase): combined immunodeficiency due to MALT1 deficiency (OMIM:615468, 1/1)
- MYH11 (myosin heavy chain 11): visceral myopathy 2 (OMIM:619350, 1/8)
- NHP2 (NHP2 ribonucleoprotein): dyskeratosis congenita, autosomal recessive 1 (OMIM:224230)
- NOP10 (NOP10 ribonucleoprotein): dyskeratosis congenita, autosomal recessive 1 (OMIM:224230)
- PGM3 (phosphoglucomutase 3): immunodeficiency 23 (OMIM:615816, 2/8)
- SAMD9 (sterile alpha motif domain containing 9): MIRAGE syndrome (OMIM:617053, 1/11)
- STAT3 (signal transducer and activator of transcription 3): hyper-IgE recurrent infection syndrome 1, autosomal dominant (OMIM:147060, 2/23)
- TERT (telomerase reverse transcriptase): dyskeratosis congenita, autosomal dominant 2 (OMIM:613989)
- TINF2 (TERF1 interacting nuclear factor 2): dyskeratosis congenita, autosomal dominant 3 (OMIM:613990, 1/2)

Identifier: HP:0002043
Synonyms: Narrowing of esophagus due to inflammation and scar tissue; Narrowing of oesophagus due to inflammation and scar tissue
Parent terms: is a Esophageal stenosis
